PCBP1 (poly(rC) binding protein 1) (part 5 of 5)
Homo sapiens, GTRD 20.06

Method: at least one ChIP-seq meta-cluster of the factor in the promoter, -1000 to +100 bp from the transcription start site

Bound genes, continued:
SETMAR, SETX, SEZ6, SEZ6L2, SF1, SF3A1, SF3A2, SF3A3, SF3B1, SF3B2, SF3B3, SF3B4, SF3B5, SF3B6, SFI1, SFMBT1, SFMBT2, SFPQ, SFR1, SFSWAP, SFT2D1, SFT2D2, SFT2D3, SFTA2, SFTA3,
SFTPD, SFXN1, SFXN2, SFXN3, SFXN4, SFXN5, SGCA, SGCB, SGCE, SGF29, SGK1, SGK3, SGMS1, SGMS2, SGO1, SGO2, SGPL1, SGSH, SGSM2, SGSM3, SGTB, SH2B1, SH2B2, SH2B3, SH2D2A,
SH2D3C, SH2D4A, SH2D5, SH2D6, SH3BGR, SH3BGRL2, SH3BGRL3, SH3BP1, SH3BP2, SH3BP4, SH3BP5, SH3BP5L, SH3D19, SH3GL1, SH3GLB1, SH3KBP1, SH3PXD2A, SH3PXD2A-AS1, SH3PXD2B, SH3RF1, SH3RF2, SH3RF3, SH3YL1, SHANK1, SHANK2,
SHARPIN, SHB, SHBG, SHC1, SHC2, SHCBP1, SHCBP1L, SHD, SHF, SHFL, SHH, SHISA3, SHISA4, SHISA5, SHISA7, SHISA8, SHISA9, SHISAL2B, SHKBP1, SHLD1, SHLD2, SHMT2, SHOC2, SHOX2, SHPK,
SHPRH, SHQ1, SHTN1, SIAE, SIAH1, SIAH2, SIDT2, SIGIRR, SIGLEC15, SIGMAR1, SIK2, SIK3, SIL1, SIM1, SIM2, SIN3A, SINHCAF, SIPA1L1, SIPA1L3, SIRAL1, SIRAL2, SIRPA, SIRT1, SIRT2, SIRT3,
SIRT5, SIRT6, SIRT7, SIVA1, SIX1, SIX2, SIX3, SIX3-AS1, SIX4, SIX5, SKA1, SKA2, SKA3, SKAP2, SKI, SKIC2, SKIC3, SKIC8, SKIDA1, SKIL, SKOR1, SKP2, SLAIN1, SLAIN2, SLBP,
SLC10A7, SLC11A2, SLC12A2, SLC12A2-DT, SLC12A4, SLC12A5, SLC12A5-AS1, SLC12A7, SLC12A9, SLC12A9-AS1, SLC13A3, SLC13A5, SLC15A3, SLC15A4, SLC16A1, SLC16A10, SLC16A11, SLC16A12, SLC16A2, SLC16A3, SLC16A5, SLC16A6, SLC16A7, SLC16A8, SLC17A7,
SLC17A9, SLC18B1, SLC19A1, SLC19A2, SLC1A2, SLC1A4, SLC1A5, SLC1A6, SLC20A1, SLC20A2, SLC22A15, SLC22A17, SLC22A23, SLC22A3, SLC22A31, SLC22A4, SLC22A5, SLC22A7, SLC23A1, SLC24A1, SLC24A3, SLC25A1, SLC25A10, SLC25A11, SLC25A12,
SLC25A13, SLC25A14, SLC25A16, SLC25A17, SLC25A19, SLC25A21, SLC25A21-AS1, SLC25A22, SLC25A23, SLC25A25, SLC25A26, SLC25A28, SLC25A29, SLC25A3, SLC25A30, SLC25A31, SLC25A32, SLC25A33, SLC25A34, SLC25A35, SLC25A36, SLC25A37, SLC25A38, SLC25A39, SLC25A4,
SLC25A40, SLC25A42, SLC25A43, SLC25A45, SLC25A5, SLC25A5-AS1, SLC25A51, SLC25A6, SLC26A1, SLC26A11, SLC26A2, SLC26A5, SLC26A8, SLC27A1, SLC27A2, SLC27A3, SLC27A4, SLC28A2-AS1, SLC29A1, SLC29A2, SLC29A3, SLC29A4, SLC2A1, SLC2A1-DT, SLC2A11,
SLC2A14, SLC2A4, SLC2A4RG, SLC2A5, SLC2A6, SLC2A8, SLC30A1, SLC30A2, SLC30A3, SLC30A5, SLC30A6, SLC30A6-DT, SLC30A8, SLC31A1, SLC31A2, SLC33A1, SLC33A2, SLC34A3, SLC35A1, SLC35A2, SLC35A3, SLC35A4, SLC35A5, SLC35B1, SLC35B2,
SLC35B3, SLC35B4, SLC35C1, SLC35D1, SLC35D3, SLC35E1, SLC35E2B, SLC35E3, SLC35E4, SLC35F1, SLC35F2, SLC35F3, SLC35F5, SLC35F6, SLC35G1, SLC35G2, SLC35H1, SLC36A1, SLC36A4, SLC37A2, SLC37A3, SLC37A4, SLC38A1, SLC38A10, SLC38A12,
SLC38A2, SLC38A4-AS1, SLC38A5, SLC38A6, SLC38A7, SLC38A9, SLC39A1, SLC39A10, SLC39A11, SLC39A13, SLC39A14, SLC39A3, SLC39A4, SLC39A6, SLC39A7, SLC39A8, SLC39A9, SLC3A2, SLC40A1, SLC41A1, SLC41A3, SLC41A3-AS1, SLC43A1, SLC43A2, SLC43A3,
SLC44A1, SLC45A3, SLC45A4, SLC46A1, SLC46A3, SLC47A1, SLC47A1P1, SLC47A2, SLC48A1, SLC49A3, SLC4A1, SLC4A11, SLC4A1AP, SLC4A2, SLC4A7, SLC4A8, SLC50A1, SLC51A, SLC52A2, SLC5A11, SLC5A2, SLC5A3, SLC5A6, SLC60A1, SLC60A2,
SLC60A2-DT, SLC61A1, SLC66A1, SLC66A2, SLC66A3, SLC67A1, SLC67A2, SLC68A1, SLC6A12, SLC6A13, SLC6A19, SLC6A20, SLC6A3, SLC6A4, SLC6A6, SLC6A8, SLC6A9, SLC71A2, SLC75A1, SLC7A10, SLC7A4, SLC7A5, SLC7A6, SLC7A6OS, SLC7A7,
SLC8A2, SLC8A3, SLC8B1, SLC9A1, SLC9A3-OT1, SLC9A5, SLC9A8, SLC9B1, SLC9B2, SLC9D1, SLCO2B1, SLCO4A1, SLF1, SLFN5, SLIRP, SLIRP-OT1, SLITRK2, SLMAP, SLTM, SLU7, SLX4, SLX4IP, SLX9, SMAD2, SMAD3,
SMAD4, SMAD5, SMAD6, SMAD7, SMAGP, SMAP1, SMAP2, SMARCA1, SMARCA2, SMARCA4, SMARCAD1, SMARCAD1-DT, SMARCAL1, SMARCB1, SMARCC2, SMARCD1, SMARCD2, SMARCD3, SMARCE1, SMC1A, SMC3, SMC4, SMC6, SMCHD1, SMCO4,
SMCR8, SMG1, SMG1P1, SMG1P3, SMG1P5, SMG5, SMG6, SMG7, SMG7-AS1, SMG9, SMIM1, SMIM12, SMIM13, SMIM14, SMIM14-DT, SMIM15, SMIM17, SMIM18, SMIM19, SMIM2-AS1, SMIM20, SMIM22, SMIM24, SMIM29, SMNDC1,
SMO, SMOC1, SMOX, SMPD1, SMPD2, SMPD3, SMPD4, SMPD4BP, SMS, SMTN, SMU1, SMUG1, SMURF2, SMYD2, SMYD3, SMYD4, SMYD5, SNAI1, SNAI3, SNAI3-AS1, SNAP23, SNAP25, SNAP29, SNAP47, SNAPC2,
SNAPC3, SNAPC4, SNAPC5, SNAPIN, SNCB, SND1, SNED1, SNF8, SNHG1, SNHG10, SNHG11, SNHG12, SNHG15, SNHG16, SNHG17, SNHG18, SNHG19, SNHG20, SNHG21, SNHG28, SNHG29, SNHG31, SNHG32, SNHG33, SNHG5,
SNHG7, SNHG8, SNORA13, SNORA14B, SNORA16A, SNORA16B, SNORA24, SNORA24B, SNORA26, SNORA48, SNORA50C, SNORA57, SNORA63, SNORA73A, SNORA78, SNORA7A, SNORC, SNORD101, SNORD12C, SNORD13D, SNORD15A, SNORD2, SNORD23, SNORD24, SNORD25,
SNORD26, SNORD37, SNORD42B, SNORD43, SNORD46, SNORD48, SNORD49A, SNORD4A, SNORD50B, SNORD54, SNORD55, SNORD58A, SNORD58B, SNORD59A, SNORD60, SNORD95, SNPH, SNRK, SNRNP25, SNRNP27, SNRNP40, SNRPA, SNRPA1, SNRPA1-DT, SNRPB,
SNRPB2, SNRPC, SNRPD1, SNRPD2, SNRPD3, SNRPE, SNRPF, SNRPF-DT, SNRPN, SNTA1, SNTB1, SNTB2, SNTG1, SNTG2, SNTG2-AS1, SNU13, SNUPN, SNURF, SNX1, SNX10, SNX10-AS1, SNX11, SNX12, SNX13, SNX14,
SNX15, SNX16, SNX17, SNX18, SNX19, SNX2, SNX22, SNX24, SNX27, SNX29, SNX3, SNX30, SNX30-DT, SNX32, SNX33, SNX5, SNX6, SNX8, SNX9, SOAT1, SOAT2, SOBP, SOCS2, SOCS2-AS1, SOCS3,
SOCS3-DT, SOCS4, SOCS5, SOCS5P2, SOCS7, SOD1, SOD2, SON, SORBS3, SORCS2, SORD, SORT1, SOS1, SOS2, SOWAHA, SOWAHC, SOWAHD, SOX11, SOX12, SOX13, SOX17, SOX5, SOX6, SOX8, SOX9-AS1,
SP1, SP110, SP140L, SP2, SP3, SP4, SP5, SP6, SP8, SPA17, SPACA5, SPACA6, SPACA9, SPAG1, SPAG16, SPAG4, SPAG5, SPAG7, SPAG9, SPART, SPART-AS1, SPAST, SPATA1, SPATA13, SPATA17,
SPATA20, SPATA24, SPATA2L, SPATA32, SPATA33, SPATA6, SPATA6L, SPATA7, SPATC1L, SPATS1, SPATS2, SPATS2L, SPC24, SPC25, SPCS1, SPCS2, SPCS3-AS1, SPDL1, SPDYC, SPECC1, SPECC1-DT, SPEF2, SPEG, SPESP1, SPG11,
SPG21, SPHK1, SPHK2, SPIB, SPICE1, SPIDR, SPIN1, SPIN2B, SPIN3, SPIN4, SPINDOC, SPINT1, SPINT1-AS1, SPIRE1, SPIRE2, SPMIP4, SPNS1, SPNS2, SPO11, SPOCD1, SPOCK1, SPON2, SPOP, SPOPL, SPOUT1,
SPPL2A, SPPL3, SPRED1, SPRED2, SPRED3, SPRING1, SPRTN, SPRY1, SPRY2, SPRY4, SPRYD3, SPRYD4, SPSB1, SPSB3, SPTAN1, SPTB, SPTBN1, SPTBN4, SPTBN5, SPTLC1, SPTLC2, SPTSSB, SPTY2D1, SPX, SQLE-DT,
SQSTM1, SRA1, SRBD1, SRC, SRCAP, SRCIN1, SRD5A1, SRD5A3, SRD5A3-AS1, SREBF1, SREBF2, SREK1, SREK1IP1, SRFBP1, SRGAP1, SRGAP3, SRI, SRM, SRP14, SRP14-DT, SRP19, SRP68, SRP72, SRP9, SRPK1,
SRPK2, SRPRA, SRPRB, SRR, SRRD, SRRM1, SRRM2, SRRM2-AS1, SRRM3, SRRM4, SRRT, SRSF1, SRSF10, SRSF11, SRSF2, SRSF3, SRSF4, SRSF5, SRSF7, SRSF8, SRSF9, SRXN1, SS18, SS18L1, SSB,
SSBP1, SSBP2, SSBP3, SSBP3P5, SSBP4, SSC4D, SSC5D, SSH2, SSH3, SSNA1, SSPOP, SSR2, SSR3, SSR4, SSR4P1, SSRP1, SSTR2, SSTR3, SSTR5, SSU72, SSU72-AS1, SSX2IP, ST13, ST20-MTHFS, ST3GAL1,
ST3GAL2, ST3GAL3, ST3GAL4, ST3GAL6, ST6GAL1, ST6GAL2, ST6GALNAC1, ST6GALNAC2, ST6GALNAC2P1, ST6GALNAC4, ST7-OT4, ST7L, ST8SIA1, ST8SIA2, STAB1, STAC, STAG1, STAG1-DT, STAG2, STAG3, STAG3L5P, STAM, STAM-DT, STAM2, STAMBP,
STAMBPL1, STAP2, STARD10, STARD13, STARD3, STARD4, STARD7, STARD9, STAT1, STAT2, STAT3, STAT5A, STAT5B, STAT6, STAU1, STAU2, STC2, STEAP1, STEAP2, STEAP2-AS1, STEAP3, STIL, STIM1, STIM1-AS1, STIM2,
STIM2-AS1, STIMATE, STIMATE-MUSTN1, STIP1, STK10, STK11, STK11IP, STK16, STK17A, STK24, STK25, STK3, STK31, STK32B, STK32C, STK35, STK36, STK38, STK4, STK4-DT, STK40, STKLD1, STMN1, STMN3, STMP1,
STN1, STOML1, STOML2, STON1, STOX1, STPG1, STPG3-AS1, STRADA, STRADB, STRAP, STRBP, STRIP1, STRIP2, STRN, STRN3, STRN4, STT3A, STT3A-AS1, STT3B, STUB1, STUB1-DT, STUM, STX10, STX11, STX16,
STX16-NPEPL1, STX17, STX18, STX18-AS1, STX1A, STX1B, STX2, STX3, STX4, STX5, STX5-DT, STX6, STX7, STX8, STXBP1, STXBP2, STXBP3, STXBP4, STXBP5, STXBP5-AS1, STXBP5L, STXBP6, STYX, STYXL1, SUB1,
SUCLG1, SUCLG2, SUCLG2-DT, SUCO, SUDS3, SUGCT, SUGP1, SUGP2, SUGT1, SUGT1-DT, SUGT1P1, SUGT1P3, SUGT1P4-STRA6LP, SUGT1P4-STRA6LP-CCDC180, SULT1A1, SULT1A2, SUMF2, SUMO1, SUMO2, SUN1, SUN2, SUPT16H, SUPT20H, SUPT3H, SUPT4H1,
SUPT5H, SUPT7L, SUPV3L1, SURF1, SURF2, SURF4, SUSD1, SUSD2, SUSD3, SUSD4, SUSD5, SUV39H2, SUZ12, SV2C, SVBP, SVIL, SVIL-AS1, SVIP, SVOP, SVOPL, SWAP70, SWI5, SWSAP1, SWT1, SYAP1,
SYBU, SYCE1, SYCE1L, SYCE2, SYCE3, SYCN, SYCP2, SYDE1, SYDE2, SYF2, SYMPK, SYN1, SYN2, SYNC, SYNCRIP, SYNCRIPP1, SYNDIG1L, SYNE1, SYNE3, SYNGAP1, SYNGR1, SYNGR2, SYNGR3, SYNGR4, SYNJ1,
SYNJ2, SYNJ2BP, SYNJ2BP-COX16, SYNRG, SYP, SYP-AS1, SYPL1, SYPL2, SYS1, SYS1-DBNDD2, SYT10, SYT13, SYT14, SYT17, SYT2, SYT3, SYT5, SYT6, SYT7, SYT8, SYTL1, SYVN1, SZRD1, SZT2, TAB1,
TAB2, TAB3, TACC1, TACC2, TACC3, TACO1, TACR1, TADA1, TADA2A, TADA2B, TADA3, TAF10, TAF11, TAF12, TAF15, TAF1A, TAF1A-AS1, TAF1B, TAF1C, TAF1D, TAF2, TAF3, TAF4, TAF4B, TAF5L,
TAF5LP1, TAF6, TAF6L, TAF7, TAF8, TAF9, TAF9B, TAFA2, TAFAZZIN, TAGAP-AS1, TAGLN2, TAL1, TALDO1, TAMALIN, TAMM41, TANC1, TANGO2, TANGO6, TANK, TAOK1, TAOK2, TAOK3, TAP1, TAP2, TAPBP,
TAPT1, TAPT1-AS1, TARBP1, TARBP2, TARDBP, TARID, TARS1, TARS2, TARS3, TAS1R1, TASOR, TASOR2, TATDN1, TATDN2, TATDN3, TAX1BP1-AS1, TBC1D1, TBC1D10B, TBC1D10C, TBC1D12, TBC1D13, TBC1D14, TBC1D15, TBC1D16, TBC1D17,
TBC1D19, TBC1D2, TBC1D22B, TBC1D23, TBC1D24, TBC1D25, TBC1D30, TBC1D31, TBC1D4, TBC1D5, TBC1D8, TBC1D8-AS1, TBC1D9, TBCB, TBCC, TBCCD1, TBCD, TBCEL, TBCK, TBKBP1, TBL1X, TBL1XR1, TBL2, TBL3, TBP,
TBPL1, TBPL2, TBR1, TBX1, TBX10, TBX15, TBX2, TBX21, TBX3, TBX4, TBX6, TBXA2R, TBXAS1, TBXT, TC2N, TCAF1, TCAIM, TCAM1P, TCAP, TCEA1, TCEA2, TCEA3, TCEANC, TCEANC2, TCERG1,
TCF12, TCF15, TCF19, TCF24, TCF25, TCF3, TCF4, TCF7, TCF7L1, TCF7L2, TCFL5, TCHP, TCIRG1, TCL1B, TCOF1, TCP1, TCP11, TCP11L1, TCP11L2, TCTA, TCTN1, TCTN2, TCTN3, TDH, TDH-AS1,
TDP1, TDP2, TDRD1, TDRD10, TDRD12, TDRD3, TDRD5, TDRD7, TDRKH, TDRKH-AS1, TDRP, TEAD1, TEAD2, TEAD3, TEAD4, TEC, TECPR1, TECR, TEDC1, TEDC2, TEDC2-AS1, TEF, TEFM, TEKT2, TEKT3,
TEKT4, TEKTIP1, Telomerase-vert, TEN1, TEN1-CDK3, TENT2, TENT4A, TENT4B, TENT5A, TENT5B, TEP1, TEPSIN, TERC, TERF2, TES, TESC, TESK1, TESK2, TESMIN, TET1, TET2, TET3, TEX10, TEX12, TEX14,
TEX14BP, TEX2, TEX22, TEX261, TEX30, TEX54, TEX55, TEX9, TF, TFAP2A, TFAP2C, TFAP2E-AS1, TFAP4, TFB2M, TFDP1, TFDP2, TFEB, TFG, TFIP11, TFIP11-DT, TFPT, TFR2, TFRC, TGDS, TGFA,
TGFB1, TGFB1I1, TGFB2, TGFB3, TGFBI, TGFBR1, TGFBR3, TGFBR3L, TGIF1, TGIF2, TGIF2-RAB5IF, TGM1, TGM2, TGOLN2, TGS1, TH, TH2LCRR, THADA, THAP1, THAP10, THAP11, THAP12, THAP4, THAP5, THAP6,
THAP7, THAP7-AS1, THAP8, THAP9, THAP9-AS1, THBS1, THBS3, THBS3-AS1, THBS4, THEM4, THEM6, THNSL1, THNSL2, THOC1, THOC2, THOC3, THOC5, THOC6, THOC7, THOP1, THPO, THRA, THRAP3, THRB, THSD1,
THSD4, THSD7A, THTPA, THUMPD1, THUMPD2, THUMPD3, THUMPD3-AS1, THY1, THYN1, TIA1, TIAL1, TIAM2, TICAM1, TIFA, TIGAR, TIGD1, TIGD2, TIGD4, TIGD5, TIGD6, TIGD7, TIMCC, TIMELESS, TIMM10B, TIMM13,
TIMM17A, TIMM17B, TIMM21, TIMM22, TIMM23, TIMM23B, TIMM29, TIMM44, TIMM50, TIMM8A, TIMM8B, TIMMDC1, TIMP1, TIMP2, TINAGL1, TINCR, TINF2, TIPARP, TIPE3, TIPIN, TIPRL, TJAP1, TJP1, TJP2, TJP3,
TK1, TK2, TKFC, TKT, TLCD1, TLCD2, TLCD3A, TLCD3B, TLCD4, TLCD4-RWDD3, TLCD5, TLE1, TLE1-DT, TLE2, TLE3, TLE5, TLE6, TLK1, TLK2, TLL1, TLN1, TLN2, TLX1, TLX1NB, TM2D1,
TM2D2, TM2D3, TM4SF1, TM4SF19-AS1, TM6SF1, TM7SF2, TM7SF3, TM9SF1, TM9SF2, TM9SF3, TM9SF4, TMA16, TMA7, TMBIM4, TMBIM6, TMBIM7P, TMC6, TMC7, TMC8, TMCC1, TMCC1-DT, TMCC2, TMCO1, TMCO4, TMCO6,
TMED1, TMED10, TMED2, TMED3, TMED4, TMED5, TMED7, TMED7-TICAM2, TMED9, TMEM101, TMEM105, TMEM106A, TMEM106B, TMEM106C, TMEM108, TMEM109-DT, TMEM114, TMEM115, TMEM116, TMEM117, TMEM119, TMEM120A, TMEM120B, TMEM121, TMEM123,
TMEM123-DT, TMEM126A, TMEM126B, TMEM127, TMEM129, TMEM130, TMEM131, TMEM132A, TMEM132B, TMEM134, TMEM135, TMEM138, TMEM141, TMEM143, TMEM144, TMEM145, TMEM147, TMEM147-AS1, TMEM14A, TMEM14C, TMEM150A, TMEM160, TMEM161A, TMEM161B, TMEM161B-DT,
TMEM163, TMEM164, TMEM167A, TMEM167B, TMEM167B-DT, TMEM168, TMEM169, TMEM170A, TMEM170B, TMEM175, TMEM176A, TMEM176B, TMEM177, TMEM178A, TMEM178B, TMEM179B, TMEM18, TMEM18-DT, TMEM181, TMEM182, TMEM183A, TMEM184A, TMEM184C, TMEM185A, TMEM185B,
TMEM186, TMEM191A, TMEM198, TMEM198B, TMEM200A, TMEM200B, TMEM201, TMEM203, TMEM205, TMEM208, TMEM209, TMEM213, TMEM214, TMEM216, TMEM217, TMEM219, TMEM221, TMEM222, TMEM223, TMEM225B, TMEM230, TMEM232, TMEM234, TMEM237, TMEM242,
TMEM243, TMEM245, TMEM248, TMEM25, TMEM250, TMEM254, TMEM255A, TMEM256, TMEM258, TMEM259, TMEM260, TMEM263, TMEM263-DT, TMEM267, TMEM268, TMEM269, TMEM278, TMEM30A-DT, TMEM33, TMEM37, TMEM39A, TMEM39B, TMEM41A, TMEM41B, TMEM42,
TMEM43, TMEM44, TMEM45A, TMEM50A, TMEM50B, TMEM51, TMEM51-AS1, TMEM52, TMEM53, TMEM54, TMEM59, TMEM59L, TMEM60, TMEM62, TMEM63A, TMEM63B, TMEM64, TMEM65, TMEM67, TMEM68, TMEM69, TMEM70, TMEM72-AS1, TMEM74B, TMEM79,
TMEM80, TMEM82, TMEM86B, TMEM87A, TMEM87B, TMEM88, TMEM8B, TMEM9, TMEM91, TMEM92, TMEM94, TMEM97, TMEM98, TMEM9B, TMF1, TMLHE, TMOD3, TMPO, TMPOP2, TMPPE, TMPRSS11BNL, TMPRSS11GP, TMPRSS6, TMPRSS9, TMSB10,
TMSB15B, TMSB4X, TMTC2, TMTC4, TMUB1, TMX2, TMX2-CTNND1, TMX3, TMX4, TNFAIP1, TNFAIP2, TNFAIP3, TNFAIP8, TNFRSF10A, TNFRSF10A-DT, TNFRSF10B, TNFRSF10C, TNFRSF12A, TNFRSF13C, TNFRSF14, TNFRSF18, TNFRSF19, TNFRSF1A, TNFRSF1B, TNFRSF21,
TNFRSF25, TNFRSF4, TNFRSF6B, TNFSF12, TNFSF12-TNFSF13, TNFSF13, TNFSF14, TNFSF9, TNIK, TNIP1, TNIP2, TNK1, TNK2, TNKS, TNKS2, TNKS2-DT, TNNT1, TNNT3, TNPO1, TNPO2, TNPO3, TNRC18, TNRC6A, TNRC6B, TNRC6C,
TNRC6C-AS1, TNS1, TNS2, TNS2-AS1, TNS3, TNXB, TOB1, TOB1-AS1, TOB2, TOE1, TOGARAM1, TOLLIP, TOM1, TOM1L2, TOMM20, TOMM22, TOMM40, TOMM5, TOMM6, TONSL, TOP1, TOP1MT, TOP2A, TOP2B, TOP3A,
TOP3B, TOP6BL, TOPAZ1, TOPBP1, TOR1A, TOR1AIP2, TOR2A, TOR3A, TOR4A, TOX, TOX-DT, TOX2, TOX3, TOX4, TP53, TP53BP1, TP53BP2, TP53I11, TP53I13, TP53I3, TP53INP1, TP53INP2, TP53RK, TP53TG1, TP53TG5,
TP73, TPBG, TPBGL, TPCN2, TPD52L1, TPD52L2, TPGS1, TPI1, TPI1P2, TPK1, TPM1, TPM2, TPM3, TPM3P9, TPMT, TPP2, TPPP3, TPR, TPRG1L, TPRG1LP1, TPRKB, TPRN, TPSP2, TPST1, TPT1,
TPTE, TPTEP1, TPX2, TRA2A, TRA2B, TRABD, TRABD-AS1, TRABD2B, TRADD, TRAF1, TRAF2, TRAF3, TRAF3IP2-AS1, TRAF4, TRAF6, TRAF7, TRAFD1, TRAIP, TRAK1, TRAK2, TRAM1, TRAM2, TRAM2-AS1, TRANK1, TRAP1,
TRAPPC1, TRAPPC10, TRAPPC11, TRAPPC12, TRAPPC14, TRAPPC2B, TRAPPC2L, TRAPPC3, TRAPPC4, TRAPPC5, TRAPPC6A, TRAPPC6B, TRAPPC8, TRAPPC9, TRBJ2-2, TRBJ2-2P, TRBJ2-3, TRBJ2-4, TRBJ2-5, TRBJ2-6, TRBJ2-7, TRDMT1, TRERF1, TREX1, TRGV7,
TRIAP1, TRIB1, TRIB2, TRIB3, TRIM11, TRIM13, TRIM14, TRIM17, TRIM24, TRIM25, TRIM26, TRIM27, TRIM28, TRIM29, TRIM32, TRIM33, TRIM35, TRIM36, TRIM37, TRIM39, TRIM4, TRIM41, TRIM45, TRIM46, TRIM47,
TRIM52, TRIM58, TRIM59, TRIM59-IFT80, TRIM6, TRIM6-TRIM34, TRIM62, TRIM65, TRIM67, TRIM68, TRIM69, TRIM71, TRIM8, TRIML2, TRIO, TRIP10, TRIP11, TRIP12, TRIP13, TRIP4, TRIP6, TRIQK, TRIR, TRIT1, TRMO,
TRMT1, TRMT10A, TRMT10B, TRMT11, TRMT112, TRMT13, TRMT1L, TRMT2A, TRMT44, TRMT5, TRMT6, TRMT61A, TRMT61B, TRMU, TRNAU1AP, TRNP1, TRPC1, TRPC4AP, TRPM2, TRPM3, TRPM4, TRPM6, TRPM7, TRPS1, TRPT1,
TRPV2, TRPV3, TRUB2, TSC1, TSC2, TSC22D1, TSC22D1-AS1, TSC22D3, TSC22D4, TSEN15, TSEN2, TSEN34, TSEN54, TSFM, TSG101, TSGA10, TSHZ3, TSKU, TSKU-AS1, TSLIG1, TSLIG2, TSLIG3B, TSLIG3C, TSN, TSNARE1,
TSNAXIP1, TSPAN10, TSPAN14, TSPAN15, TSPAN17, TSPAN3, TSPAN31, TSPAN32, TSPAN4, TSPAN5, TSPAN7, TSPAN9, TSPAN9-IT1, TSPEAR, TSPEAR-AS1, TSPO, TSPOAP1, TSPOAP1-AS1, TSPY26P, TSPYL2, TSR1, TSR2, TSR3, TSSC4, TSSK3,
TSSK6, TST, TSTD1, TSTD3, TTBK1, TTBK2, TTC12, TTC12-DT, TTC13, TTC14, TTC14-DT, TTC16, TTC19, TTC21B, TTC23, TTC23L, TTC27, TTC28, TTC28-AS1, TTC3, TTC31, TTC32, TTC33, TTC36-AS1, TTC38,
TTC39A, TTC39B, TTC39C, TTC4, TTC41P, TTC6, TTC7A, TTC7B, TTC9C, TTF1, TTF2, TTI1, TTI2, TTK, TTL, TTLL1, TTLL10, TTLL11, TTLL13, TTLL4, TTLL5, TTLL7, TTLL9, TTN, TTPAL,
TTYH1, TTYH3, TUB, TUBA1B, TUBA1C, TUBA3FP, TUBA4A, TUBA4B, TUBB, TUBB1, TUBB2A, TUBB2B, TUBB3, TUBB4A, TUBB4B, TUBB8, TUBD1, TUBG1, TUBG2, TUBGCP2, TUBGCP3, TUBGCP4, TUBGCP6, TUFM, TUFMP1,
TULP1, TULP3, TULP4, TUSC2, TUSC3, TUT1, TUT4, TUT7, TVP23B, TWF1, TWIST1, TWSG1, TWSG1-DT, TXLNA, TXLNG, TXN, TXN2, TXNDC11, TXNDC12, TXNDC15, TXNDC16, TXNDC17, TXNDC5, TXNDC9, TXNIP,
TXNL1, TXNL4B, TXNRD1, TXNRD2, TYK2, TYMP, TYMS, TYRO3, TYSND1, TYW1, TYW1B, TYW5, TZMP1, U2AF1L4, U2AF2, U2SURP, U2SURP-AS1, U47924.2, UAP1, UAP1L1, UBA1, UBA2, UBA3, UBA5, UBA52,
UBA6, UBA6-DT, UBA7, UBAC1, UBAC2, UBAC2-AS1, UBALD1, UBALD2, UBAP1, UBAP2, UBAP2L, UBB, UBC, UBE2A, UBE2B, UBE2C, UBE2D2, UBE2D3, UBE2D4, UBE2E1, UBE2E2, UBE2E2-DT, UBE2E3, UBE2F, UBE2F-SCLY,
UBE2G2, UBE2H, UBE2I, UBE2I-AS1, UBE2J1, UBE2J2, UBE2K, UBE2L3, UBE2L5, UBE2L6, UBE2M, UBE2O, UBE2Q1, UBE2Q2, UBE2Q2P1, UBE2R2, UBE2S, UBE2T, UBE2V1, UBE2V2, UBE2Z, UBE3A, UBE3B, UBE3C, UBE3D,
UBE4A, UBE4B, UBFD1, UBIAD1, UBL4A, UBL5, UBL7, UBL7-DT, UBLCP1, UBN1, UBN2, UBOX5, UBOX5-AS1, UBP1, UBQLN1, UBQLN1-AS1, UBQLN4, UBR4, UBR5, UBR7, UBTD1, UBTF, UBXN1, UBXN10, UBXN11,
UBXN2A, UBXN2B, UBXN4, UBXN6, UBXN7, UCHL1, UCHL1-DT, UCHL3, UCHL5, UCK1, UCK2, UCKL1, UCN2, UCP2, UEVLD, UFD1, UFD1-AS1, UFL1, UFSP1, UFSP2, UGCG, UGDH, UGDH-AS1, UGGT1, UGGT2,
UGP2, UGT8, UHMK1, UHRF1, UHRF2, UICLM, UIMC1, ULBP1, ULK1, ULK3, ULK4, UMAD1, UMPS, UNC119, UNC119B, UNC13A, UNC13B, UNC13D, UNC45A, UNC50, UNC5A, UNC5B, UNC5C, UNC80, UNC93B1,
UNCX, UNG, UNK, UNKL, UNKL-AS1, UPF1, UPF2, UPF3A, UPF3B, UPK2, UPK3B, UPP1, UPP2, UQCC1, UQCC4, UQCC5, UQCC6, UQCR11, UQCRFS1-DT, UQCRH, URAHP, URB1, URB2, URGCP, URGCP-MRPS24,
URI1, URM1, UROC1, USB1, USE1, USF1, USF2, USF3, USH1C, USH1G, USHBP1, USO1, USP10, USP11, USP12, USP13, USP14, USP15, USP16, USP2, USP2-AS1, USP20, USP21, USP22, USP24,
USP25, USP3, USP3-AS1, USP30, USP31, USP32, USP34, USP34-DT, USP35, USP36, USP37, USP38, USP38-DT, USP39, USP4, USP40, USP42, USP43, USP44, USP45, USP46, USP46-DT, USP47, USP48, USP49,
USP53, USP54, USP6NL-AS1, USP7, USP8, USP9X, USPL1, UTP11, UTP14A, UTP15, UTP20, UTP23, UTP4, UTP6, UTRN, UTS2B, UVSSA, UXS1, UXT, UXT-AS1, VAC14, VAMP1, VAMP2, VAMP3, VAMP4,
VAMP5, VAMP7, VAMP8, VANGL1, VANGL2, VAPA, VAPB, VARS1, VARS2, VASH1, VASH2, VASN, VASP, VAT1, VAV1, VAV2, VAX1, VAX2, VBP1, VCAN, VCF1, VCF2, VCL, VCP, VCPKMT,
VDAC1, VDAC3, VDR, VEGFA, VEGFB, VESTAR, VEZF1, VEZT, VGF, VGLL3, VGLL4, VHL, VILL, VIM, VIPAS39, VIPR1, VIPR2, VIRMA, VIRMA-DT, VKORC1, VLDLR, VLDLR-AS1, VMA12, VMA21, VMA22,
VOPP1, VPS11, VPS13A, VPS13A-AS1, VPS13B, VPS13B-DT, VPS13D, VPS16, VPS18, VPS25, VPS26A, VPS26B, VPS26C, VPS28, VPS29, VPS33A, VPS35, VPS35L, VPS36, VPS37A, VPS37B, VPS37C, VPS37D, VPS39, VPS45,
VPS4A, VPS4B, VPS50, VPS51, VPS52, VPS53, VPS54, VPS72, VPS8, VPS9D1, VRK1, VRK2, VRK3, VRTN, VSIG10, VSIG10L, VSIG2, VSIR, VSNL1, VSTM2B, VSTM2B-DT, VSTM2L, VSTM4, VTA1, VTI1A,
VTI1B, VTN, VWA1, VWA3B, VWA5B1, VWA5B2, VWA7, VWA8, VWA8-AS1, VWCE, VWDE, WAC, WAPL, WAPL-DT, WARS1, WARS2, WARS2-AS1, WAS, WASF1, WASF2, WASF3, WASHC2A, WASHC2C, WASHC2FP, WASHC3,
WASHC4, WASHC5, WASL, WBP1, WBP2, WBP2NL, WBP4, WDCP, WDFY1, WDFY2, WDFY3, WDFY3-AS2, WDHD1, WDPCP, WDR1, WDR11, WDR11-DT, WDR12, WDR18, WDR19, WDR20, WDR24, WDR25, WDR26, WDR27,
WDR3, WDR31, WDR33, WDR35, WDR35-DT, WDR36, WDR37, WDR38, WDR4, WDR41, WDR43, WDR45, WDR45B, WDR47, WDR48, WDR5, WDR53, WDR55, WDR59, WDR62, WDR70, WDR73, WDR74, WDR75, WDR76,
WDR81, WDR82, WDR83, WDR83OS, WDR86, WDR86-AS1, WDR87, WDR90, WDR91, WDR93, WDSUB1, WDTC1, WEE1, WEE2-AS1, WFDC2, WFDC3, WFIKKN1, WFS1, WHAMM, WHR1, WHRN, WHSC1L2P, WIF1, WIPF1, WIPF2,
WIPI1, WIZ, WLS, WNK1, WNK2, WNK4, WNT1, WNT10A, WNT10B, WNT11, WNT2, WNT2B, WNT3, WNT3A, WNT4, WNT5B, WNT6, WNT7A, WNT9A, WNT9B, WRAP53, WRAP73, WRN, WRNIP1, WSB2,
WSCD2, WT1, WT1-AS, WTAP, WTAPP1, WTIP, WWC2, WWC2-AS2, WWC3, WWOX, WWP1, WWP2, XAB2, XBP1, XIAP, XIAPP3, XIST, XK, XKR6, XKR9, XNDC1N, XPC, XPNPEP3, XPO1, XPO4,
XPO6, XPO7, XPOT, XPOTP1, XPR1, XRCC1, XRCC2, XRCC3, XRCC4, XRCC5, XRCC6, XRN1, XRN2, XRRA1, XTBD1, XXYLT1, XYLB, XYLT1, XYLT2, YAE1, YAE1-DT, YAF2, YAP1, YAP1-DT, YARS1,
YBEY, YBX1, YBX2, YBX3, YEATS4, YES1, YIF1A, YIF1B, YIPF1, YIPF2, YIPF3, YIPF5, YIPF6, YIPF7, YJEFN3, YJU2B, YKT6, YME1L1, YOD1, YPEL1, YPEL2, YPEL5, YRDC, YTHDC1, YTHDC2,
YTHDF1, YTHDF2, YTHDF3, YWHAB, YWHAE, YWHAG, YWHAH, YWHAQ, YWHAZ, YY1, YY1AP1, Y_RNA, Z82214.1, Z82244.2, Z93241.1, Z93930.2, Z94721.1, Z97653.1, Z98752.4, Z98884.1, Z99572.1, ZAP70, ZAR1, ZAR1L, ZBED1,
ZBED11, ZBED3-AS1, ZBED4, ZBED5, ZBED5-AS1, ZBED6, ZBED8, ZBED8L, ZBTB1, ZBTB10, ZBTB11, ZBTB11-AS1, ZBTB12, ZBTB14, ZBTB16, ZBTB17, ZBTB18, ZBTB2, ZBTB20, ZBTB21, ZBTB24, ZBTB25, ZBTB26, ZBTB34, ZBTB35,
ZBTB37, ZBTB38, ZBTB4, ZBTB40, ZBTB41, ZBTB42, ZBTB43, ZBTB44, ZBTB44-DT, ZBTB45, ZBTB46, ZBTB48, ZBTB49, ZBTB5, ZBTB7A, ZBTB7B, ZBTB7C, ZBTB8B, ZBTB9, ZC2HC1A, ZC2HC1C, ZC3H10, ZC3H11A, ZC3H12A, ZC3H12C,
ZC3H14, ZC3H15, ZC3H18, ZC3H3, ZC3H4, ZC3H6, ZC3H7A, ZC3H7B, ZC3H8, ZC3HAV1, ZC3HAV1L, ZC3HC1, ZC4H2, ZCCHC10, ZCCHC12, ZCCHC14, ZCCHC17, ZCCHC2, ZCCHC24, ZCCHC4, ZCCHC7, ZCCHC8, ZCCHC9, ZCRB1, ZCWPW1,
ZCWPW2, ZDBF2, ZDHHC12, ZDHHC13, ZDHHC14, ZDHHC16, ZDHHC17, ZDHHC19, ZDHHC2, ZDHHC20, ZDHHC21, ZDHHC22, ZDHHC24, ZDHHC3, ZDHHC4, ZDHHC5, ZDHHC6, ZDHHC7, ZDHHC8, ZDHHC8BP, ZDHHC9, ZEB1, ZEB1-AS1, ZEB2, ZEB2-AS1,
ZER1, ZFAND2A, ZFAND2A-DT, ZFAND2B, ZFAND3, ZFAND3-DT, ZFAND4, ZFAND5, ZFAND6, ZFAS1, ZFAT, ZFHX2, ZFHX3-AS1, ZFP1, ZFP14, ZFP2, ZFP30, ZFP36, ZFP36L1, ZFP36L2, ZFP37, ZFP41, ZFP57, ZFP62, ZFP64,
ZFP69B, ZFP82, ZFP90, ZFPL1, ZFPM1, ZFPM2, ZFR, ZFR2, ZFTA, ZFTRAF1, ZFX, ZFX-AS1, ZFYVE16, ZFYVE19, ZFYVE21, ZFYVE28, ZGLP1, ZGPAT, ZGRF1, ZHX1, ZHX1-C8orf76, ZHX2, ZHX3, ZIC1, ZIC2,
ZIC5, ZKSCAN1, ZKSCAN2, ZKSCAN2-DT, ZKSCAN3, ZKSCAN5, ZKSCAN8, ZMAT1, ZMAT2, ZMIZ1, ZMIZ1-AS1, ZMIZ2, ZMPSTE24, ZMYM1, ZMYM2, ZMYM3, ZMYM4, ZMYM5, ZMYM6, ZMYND10, ZMYND11, ZMYND15, ZMYND19, ZMYND8, ZNF10,
ZNF101, ZNF106, ZNF12, ZNF121, ZNF133, ZNF134, ZNF136, ZNF138, ZNF140, ZNF142, ZNF143, ZNF143-AS1, ZNF146, ZNF148, ZNF16, ZNF160, ZNF165, ZNF169, ZNF17, ZNF174, ZNF175, ZNF18, ZNF180, ZNF181, ZNF184,
ZNF185, ZNF189, ZNF2, ZNF200, ZNF202, ZNF205, ZNF207, ZNF211, ZNF212, ZNF213, ZNF213-AS1, ZNF214, ZNF217, ZNF219, ZNF22-AS1, ZNF224, ZNF227, ZNF23, ZNF230, ZNF230-DT, ZNF232, ZNF232-AS1, ZNF233, ZNF234, ZNF236,
ZNF236-DT, ZNF239, ZNF24, ZNF248, ZNF25, ZNF25-DT, ZNF250, ZNF251, ZNF252P, ZNF252P-AS1, ZNF254, ZNF256, ZNF26, ZNF260, ZNF263, ZNF264, ZNF266, ZNF268, ZNF271P, ZNF274, ZNF276, ZNF28, ZNF280A, ZNF280B, ZNF280D,
ZNF281, ZNF282, ZNF286A, ZNF292, ZNF3, ZNF30, ZNF300, ZNF316, ZNF317, ZNF318, ZNF319, ZNF321P, ZNF322, ZNF324, ZNF324B, ZNF329, ZNF333, ZNF334, ZNF335, ZNF337, ZNF33A, ZNF33B, ZNF34, ZNF341, ZNF341-AS1,
ZNF343, ZNF345, ZNF346, ZNF35, ZNF354A, ZNF354B, ZNF358, ZNF362, ZNF367, ZNF37BP, ZNF382, ZNF383, ZNF384, ZNF385A, ZNF391, ZNF395, ZNF396, ZNF397, ZNF398, ZNF407, ZNF407-AS1, ZNF408, ZNF41, ZNF410, ZNF414,
ZNF416, ZNF419, ZNF420, ZNF423, ZNF425, ZNF426, ZNF426-DT, ZNF428, ZNF432, ZNF433-AS1, ZNF436, ZNF436-AS1, ZNF441, ZNF443, ZNF444, ZNF445, ZNF451, ZNF460-AS1, ZNF461, ZNF467, ZNF468, ZNF469, ZNF473, ZNF473-AS1, ZNF48,
ZNF480, ZNF483, ZNF485, ZNF487, ZNF488, ZNF490, ZNF496, ZNF497, ZNF500, ZNF501, ZNF503, ZNF503-AS2, ZNF507, ZNF510, ZNF511, ZNF511-PRAP1, ZNF512, ZNF512B, ZNF513, ZNF514, ZNF516, ZNF516-AS1, ZNF517, ZNF518A, ZNF518B,
ZNF519, ZNF521, ZNF524, ZNF526, ZNF527, ZNF528, ZNF528-AS1, ZNF529, ZNF529-AS1, ZNF530, ZNF536, ZNF540, ZNF542P, ZNF543, ZNF546, ZNF547, ZNF548, ZNF549, ZNF550, ZNF552, ZNF554, ZNF555, ZNF557, ZNF558, ZNF559-ZNF177,
ZNF561, ZNF561-AS1, ZNF562, ZNF563, ZNF564, ZNF565, ZNF567, ZNF569, ZNF56P, ZNF57, ZNF570, ZNF571, ZNF574, ZNF575, ZNF579, ZNF580, ZNF581, ZNF582, ZNF582-DT, ZNF583, ZNF584, ZNF585B, ZNF586, ZNF587, ZNF587B,
ZNF589, ZNF592, ZNF593, ZNF594, ZNF594-DT, ZNF596, ZNF598, ZNF599, ZNF600, ZNF605, ZNF606, ZNF606-AS1, ZNF609, ZNF611, ZNF613, ZNF614, ZNF615, ZNF616, ZNF620, ZNF621, ZNF622, ZNF623, ZNF625, ZNF627, ZNF628,
ZNF629, ZNF638, ZNF639, ZNF641, ZNF644, ZNF646, ZNF652, ZNF652-AS1, ZNF653, ZNF654, ZNF655, ZNF662, ZNF664, ZNF667, ZNF667-AS1, ZNF668, ZNF669, ZNF670, ZNF670-ZNF695, ZNF672, ZNF674, ZNF674-AS1, ZNF684, ZNF687, ZNF687-AS1,
ZNF688, ZNF689, ZNF691, ZNF691-DT, ZNF692, ZNF692-DT, ZNF695, ZNF696, ZNF697, ZNF699, ZNF7, ZNF70, ZNF703, ZNF706, ZNF71, ZNF710, ZNF711, ZNF713, ZNF714, ZNF721, ZNF724, ZNF737, ZNF74, ZNF740, ZNF746,
ZNF747, ZNF747-DT, ZNF75A, ZNF76, ZNF761, ZNF764, ZNF765, ZNF766, ZNF768, ZNF77, ZNF770, ZNF773, ZNF774, ZNF775, ZNF775-AS1, ZNF777, ZNF778, ZNF778-DT, ZNF780A, ZNF780B, ZNF781, ZNF782, ZNF783, ZNF784, ZNF785,
ZNF786, ZNF787, ZNF789, ZNF79, ZNF790, ZNF791, ZNF792, ZNF799, ZNF8, ZNF8-DT, ZNF8-ERVK3-1, ZNF800, ZNF805, ZNF81, ZNF813, ZNF816, ZNF816-ZNF321P, ZNF821, ZNF827, ZNF830, ZNF833P, ZNF836, ZNF837, ZNF839, ZNF84,
ZNF84-DT, ZNF841, ZNF843, ZNF844, ZNF845, ZNF852, ZNF853, ZNF862, ZNF865, ZNF875, ZNF878, ZNF879, ZNF892, ZNF91, ZNFX1, ZNHIT1, ZNHIT2, ZNHIT6, ZNRD2, ZNRF1, ZNRF2, ZNRF3, ZP1, ZPLD2P, ZPR1,
ZRANB2, ZRANB2-DT, ZRANB3, ZSCAN12, ZSCAN16, ZSCAN16-AS1, ZSCAN20, ZSCAN21, ZSCAN22, ZSCAN25, ZSCAN26, ZSCAN29, ZSCAN30, ZSCAN31, ZSCAN32, ZSCAN5A, ZSCAN5A-AS1, ZSCAN9, ZSWIM4, ZSWIM6, ZSWIM7, ZSWIM8, ZSWIM9, ZW10, ZWILCH,
ZXDC, ZYG11A, ZYG11B, ZYX, ZZEF1, ZZZ3
